GO term: palmitoleoyltransferase activity
Species: Sus scrofa
Database: Gene Ontology annotations
Description: Catalysis of the transfer of a palmitoleoyl group, a 16-carbon monounsaturated fatty acid (C16:1), to an acceptor molecule.
Identifier: GO:1990698
Parent terms: is a acyltransferase activity, transferring groups other than amino-acyl groups
Aspect: molecular function
Evidence codes: IBA biological aspect of ancestor; IEA electronic annotation

Genes annotated directly (1):
- PORCN (porcupine O-acyltransferase): enables, IEA; IBA
